respiratory gaseous exchange by respiratory system
Canis lupus familiaris, Gene Ontology annotations

The process of gaseous exchange between an organism and its environment. In plants, microorganisms, and many small animals, air or water makes direct contact with the organism's cells or tissue fluids, and the processes of diffusion supply the organism with dioxygen (O2) and remove carbon dioxide (CO2). In larger animals the efficiency of gaseous exchange is improved by specialized respiratory organs, such as lungs and gills, which are ventilated by breathing mechanisms.

Identifier: GO:0007585
Parent terms: is a multicellular organismal process
Child terms with annotated genes: respiratory system process (3)
Aspect: biological process
Evidence codes: IEA electronic annotation

Genes annotated directly (1):
- SFTPC (surfactant protein C): involved in, IEA

Further genes annotated to more specific terms (3):
- ECEL1 (endothelin converting enzyme like 1)
- GAA (alpha glucosidase)
- ODAD4 (outer dynein arm docking complex subunit 4)
